# Limb-girdle muscle atrophy

Organism: Homo sapiens
Source: DisGeNET, all sources
Class: Disease or Syndrome

Score 0.1 to 0.3 (8):
- DGUOK (deoxyguanosine kinase)
- FKTN (fukutin)
- LMNA (lamin A/C)
- POLG (DNA polymerase gamma, catalytic subunit)
- SGCA (sarcoglycan alpha)
- POMT1 (protein O-mannosyltransferase 1)
- FKRP (fukutin related protein)
- CRPPA (CDP-L-ribitol pyrophosphorylase A)

UMLS: C1842552
